NSD2 (nuclear receptor binding SET domain protein 2)
Homo sapiens, TransmiR v3, ChIP-seq

Level 1: binding at a predicted promoter (3):
- hsa-mir-10396a
- hsa-mir-12136
- hsa-mir-3648-2

Level 2: binding at a promoter supported by high-throughput data (1):
hsa-mir-4485
